nucleolus
Drosophila melanogaster, FlyBase phenotype annotations (phenotypic class, or the anatomical structure affected)

Genes whose perturbation gives this phenotype (19):
- ais (aramis): ais<141> (second instar larval stage) PMID:35628496; ais<167> (third instar larval stage) PMID:35628496
- brat (brain tumor): brat<11> (somatic clone) PMID:11807032
- Dyro (Dpt-YFP repressor by overexpression): Dyro<Δ6> (oogenesis, oogenesis) PMID:40891079
- Erk7 (Extracellularly regulated kinase 7): Erk7<1> PMID:33369866
- jumu (jumeau): jumu<D631> PMID:20213139
- mei-P26 (meiotic P26): mei-P26<mfs1> PMID:23122292; mei-P26<fs1> PMID:18528333
- mGluR (metabotropic Glutamate Receptor): mGluR<112b> PMID:39943697
- Myc (Myc): Myc<P0> (somatic clone) PMID:15723055
- Myt1 (Myt1): Myt1<1> (adult stage, male) PMID:27170181
- Parp1 (Poly-(ADP-ribose) polymerase 1): Parp1<CH1> PMID:12183365; Parp1<CH1> PMID:16219773
- per (period): per<01> (larval stage) PMID:33763414
- Pxt (Peroxinectin-like): Pxt<EY03052> (oogenesis, oogenesis) PMID:36875757; Pxt<f01000> (oogenesis, oogenesis) PMID:36875757; Pxt<EY03052> (oogenesis, oogenesis) PMID:25808493; 1 more
- RpL10Ab (Ribosomal protein L10Ab): RpL10Ab<KG09231> (germline clone) PMID:21726559
- RpS5b (Ribosomal protein S5b): RpS5b<CRISPR> (oogenesis stage S7) PMID:34495316
- Rrp5 (Ribosomal RNA Processing 5): Rrp5<4-2> (second instar larval stage) PMID:35628496
- sle (slender lobes): sle<057> PMID:15848394
- sn (singed): sn<X2> (oogenesis, oogenesis) PMID:25808493; sn<28> (oogenesis, oogenesis) PMID:25808493
- thoc5 (thoc5): thoc5<1> PMID:21828100
- wash (washout): wash<Δ185> (larval stage) PMID:25754639
